Organism: Candida tropicalis MYA-3404
Source: Gene Ontology annotations
Aspect: biological process
Evidence codes: IEA electronic annotation

Genes annotated directly: acts upstream of or within, IEA (12):
- CDC14 (phosphoprotein phosphatase)
- CPP1 (tyrosine/serine/threonine protein phosphatase)
- CTRG_02673 (uncharacterized protein)
- CTRG_03237 (phosphatidylinositol-3-phosphatase)
- CTRG_04695 (triacylglycerol lipase)
- CTRG_04870 (tyrosine/serine/threonine protein phosphatase)
- PPS1 (Pps1p)
- PTP1 (tyrosine protein phosphatase)
- PTP3 (tyrosine protein phosphatase)
- SIW14 (putative tyrosine protein phosphatase)
- TEP1 (putative phosphatidylinositol-3,4,5-trisphosphate 3-phosphatase)
- YVH1 (tyrosine protein phosphatase)

Further genes annotated to more specific terms (16):
- CTRG_05289 (phosphoinositide 5-phosphatase)
- CTRG_05775 (phosphatidylinositol-3-/phosphoinositide 5-phosphatase)
- INP51 (phosphoinositide 5-phosphatase)
- LTP1 (tyrosine protein phosphatase)
- MIH1 (putative tyrosine protein phosphatase)
- PHO15 (4-nitrophenylphosphatase)
- PPG1 (putative serine/threonine-protein kinase)
- PPH3 (phosphoprotein phosphatase PP4 catalytic subunit)
- PPT1 (protein serine/threonine phosphatase)
- PPZ1 (salt homeostasis regulator)
- PSY2 (Psy2p)
- PTC1 (type 2C protein phosphatase)
- PTC2 (type 2C protein phosphatase)
- PTC4 (type 2C protein phosphatase)
- PTC5 (type 2C protein phosphatase)
- PTC6 (type 2C protein phosphatase)

GO term: dephosphorylation
The process of removing one or more phosphoric (ester or anhydride) residues from a molecule.
Identifier: GO:0016311
Parent terms: is a phosphate-containing compound metabolic process
Child terms with annotated genes: protein dephosphorylation (22); phospholipid dephosphorylation (3)
